nuclear chromatin (GO:0000790)
Caenorhabditis elegans, WormEnrichr library GO Cellular Component AutoRIF

Set type: genes linked to the term through PubMed papers that mention both

Genes (95):
jmjc-1, gei-17, odr-1, sun-1, csr-1, zyg-12, smo-1, ceh-18, cya-2, hpl-1, set-4, fos-1, egl-27, mes-2, imb-1, ctr-9, cec-4, hsf-1, atx-2, mes-6, egl-4, sig-7, cdk-1, dpy-27, rtfo-1,
hsp-16.2, spt-16, unc-55, swsn-2.2, oig-1, morc-1, hpl-2, mep-1, mes-4, dpy-21, elt-3, set-17, lem-2, spr-5, snpc-4, lin-12, unc-30, pafo-1, swsn-7, baf-1, let-60, wago-1, dsb-1, wapl-1, htp-3,
ubc-9, lig-4, anc-1, emr-1, rba-1, mel-28, nhr-86, eor-1, leo-1, elt-1, cdc-73, set-16, lem-4, cosa-1, egl-43, sir-2.4, set-25, prde-1, lin-14, lin-40, lin-28, set-2, metl-5, npp-3, nhr-25,
mes-3, daf-12, daf-16, dsb-2, nhr-67, ham-3, sao-1, pat-9, lem-3, set-1, dpy-28, hrde-1, nrde-3, ser-4, let-526, unc-84, set-32, xol-1, ogt-1, npp-13
